Organism: Homo sapiens
Source: DISEASES (Jensen lab), knowledge channel; confidence from 1 to 5

Genes annotated directly (1):
- RNF213 (ring finger protein 213): confidence 5, MedlinePlus

Further genes annotated to more specific terms (14):
APCS, AGRN, NOTCH3, SDC1, APOE, HSPG2, CST3, SDC3, GPC1, ITM2B, CLU, APP, SDC2, SERPINA3

Term: intracranial arterial disease
Pathological conditions involving ARTERIES in the skull, such as arteries supplying the CEREBRUM, the CEREBELLUM, the BRAIN STEM, and associated structures. They include atherosclerotic, congenital, traumatic, infectious, inflammatory, and other pathological processes.
Identifier: DOID:13089
Synonyms: Arterial Brain Disease; arterial brain diseases; Arterial Brain Disorder; Arterial Brain Disorders; intracranial arterial diseases; intracranial arterial disorder
Parent terms: is a cerebrovascular disease
Child terms with annotated genes: intracranial arteriosclerosis (1); cerebral arterial disease (15)
